positive regulation of cell-substrate adhesion (GO:0010811)
Mus musculus, miEAA, GO Annotations indirect mature

microRNAs (107):
mmu-let-7b-5p, mmu-let-7e-5p, mmu-miR-10a-5p, mmu-miR-10b-5p, mmu-miR-1187, mmu-miR-1188-5p, mmu-miR-1191a, mmu-miR-1192, mmu-miR-1198-5p, mmu-miR-124-3p, mmu-miR-129-5p, mmu-miR-136-5p, mmu-miR-142a-3p, mmu-miR-143-3p, mmu-miR-145a-5p, mmu-miR-150-5p, mmu-miR-17-5p, mmu-miR-181a-5p, mmu-miR-181b-1-3p, mmu-miR-181b-5p, mmu-miR-181c-5p, mmu-miR-181d-5p, mmu-miR-1839-5p, mmu-miR-1843b-3p, mmu-miR-1897-5p,
mmu-miR-1904, mmu-miR-190a-5p, mmu-miR-1955-3p, mmu-miR-196a-5p, mmu-miR-196b-5p, mmu-miR-1970, mmu-miR-1983, mmu-miR-19b-3p, mmu-miR-223-3p, mmu-miR-24-3p, mmu-miR-26a-5p, mmu-miR-27a-3p, mmu-miR-297a-5p, mmu-miR-297b-3p, mmu-miR-297b-5p, mmu-miR-297c-5p, mmu-miR-301b-3p, mmu-miR-3065-5p, mmu-miR-3071-5p, mmu-miR-3080-3p, mmu-miR-3098-3p, mmu-miR-30e-5p, mmu-miR-31-5p, mmu-miR-324-3p, mmu-miR-329-3p,
mmu-miR-339-5p, mmu-miR-340-5p, mmu-miR-342-3p, mmu-miR-344d-3p, mmu-miR-344e-3p, mmu-miR-34b-5p, mmu-miR-362-3p, mmu-miR-362-5p, mmu-miR-374c-5p, mmu-miR-375-3p, mmu-miR-377-3p, mmu-miR-3961, mmu-miR-410-3p, mmu-miR-412-3p, mmu-miR-466a-3p, mmu-miR-466a-5p, mmu-miR-466d-3p, mmu-miR-466d-5p, mmu-miR-466e-3p, mmu-miR-466e-5p, mmu-miR-466f-3p, mmu-miR-466i-3p, mmu-miR-466i-5p, mmu-miR-466k, mmu-miR-466l-5p,
mmu-miR-466m-3p, mmu-miR-466o-3p, mmu-miR-466p-5p, mmu-miR-466q, mmu-miR-467f, mmu-miR-467g, mmu-miR-471-3p, mmu-miR-488-3p, mmu-miR-495-3p, mmu-miR-5099, mmu-miR-5101, mmu-miR-511-3p, mmu-miR-5126, mmu-miR-532-5p, mmu-miR-541-5p, mmu-miR-544-3p, mmu-miR-546, mmu-miR-599, mmu-miR-665-3p, mmu-miR-669c-3p, mmu-miR-682, mmu-miR-692, mmu-miR-698-3p, mmu-miR-706, mmu-miR-709,
mmu-miR-712-5p, mmu-miR-741-3p, mmu-miR-743a-3p, mmu-miR-743b-3p, mmu-miR-758-3p, mmu-miR-7b-5p, mmu-miR-804
